# histone H3 ubiquitin ligase activity

Organism: Macaca mulatta
Source: Gene Ontology annotations
Aspect: molecular function
Evidence codes: IEA electronic annotation

Catalysis of the transfer of ubiquitin to a histone H3 substrate.

Genes annotated directly (1):
- UHRF1 (ubiquitin like with PHD and ring finger domains 1): enables, IEA

Further genes annotated to more specific terms (3):
G2E3, HLTF, PHF7

Identifier: GO:0141055
Parent terms: is a histone ubiquitin ligase activity
Child terms with annotated genes: histone H3K23 ubiquitin ligase activity (2); histone H3K18 ubiquitin ligase activity (1); histone H3K14 ubiquitin ligase activity (3)
